Organism: Rattus norvegicus
Source: SMPDB, Enrichment Map gene sets
Note: members projected from human orthologs

Genes (27):
Oprm1, Cacna2d2, Slc6a3, Adra1a, Atp1b1, Pcsk2, Slc6a2, Scn1b, Atp1b2, Slc6a4, Atp1b3, Pomc, Cacna1a, Atp1a4, Drd1, Atp1a1, Cacnb1, Chrnb2, Atp1a2, Atp1a3, Grin1, Htr1a, Grin2a, Chrna4, Scn10a,
Fxyd2, Kcnd2

Pathway: Neuron Function
Identifier: SMP0000224
